Organism: Homo sapiens
Source: Orphanet rare diseases and associated genes

Associated genes (1):
- IL6ST (interleukin 6 cytokine family signal transducer): disease-causing germline mutation(s) (loss of function), PMID:35748970

Disease: Autosomal dominant combined immunodeficiency due to partial IL6ST deficiency
Identifier: ORPHA:656313
Parent terms: is a Hyper-IgE syndrome
